Disease: familial adult myoclonic epilepsy 5
Species: Homo sapiens
Database: Alliance of Genome Resources disease annotations
Description: A familial adult myoclonic epilepsy characterized by onset of seizures in adolescence, followed by the development of cortical myoclonic tremor that has material basis in homozygous or compound heterozygous mutation in the CNTN2 gene on chromosome 1q32.1.
Identifier: DOID:0111691
Synonyms: early-onset epilepsy 5 with or without developmental delay; FAME5; familial cortical myoclonic tremor and epilepsy 5; familial cortical myoclonic tremor with epilepsy 5; FCMTE5
Parent terms: is a autosomal recessive disease; is a familial adult myoclonic epilepsy
Evidence codes: IAGP association of genotype and phenotype

Associated genes (1):
- CNTN2 (contactin 2): implicated, IAGP
